Compound: EGFR/ErbB-2/ErbB-4 Inhibitor
Species: Homo sapiens
Database: DSigDB
Evidence: kinase inhibitor profiling, RBC panel

Targets (7):
- BMX (BMX non-receptor tyrosine kinase): 2.54% of control activity at 0.5uM
- BTK (Bruton tyrosine kinase): 2.88% of control activity at 0.5uM
- EGFR (epidermal growth factor receptor): 1.16% of control activity at 0.5uM
- ERBB2 (erb-b2 receptor tyrosine kinase 2): 2.36% of control activity at 0.5uM
- ERBB4 (erb-b2 receptor tyrosine kinase 4): 1.95% of control activity at 0.5uM
- JAK3 (Janus kinase 3): -0.18% of control activity at 0.5uM
- TXK (TXK tyrosine kinase): 1.66% of control activity at 0.5uM
